Organism: Homo sapiens
Source: Harmonizome dataset HMDB Metabolites of Enzymes
Set type: metabolite
Association: protein-metabolite associations by manual literature curation
Measurement: association by literature curation

Genes (34):
APOA1, APOA4, APOA5, APOB, APOC3, APOE, CD36, CEL, CES1, CETP, CPT1A, CPT1B, CPT2, DGAT1, DGAT2, LIPA, LIPC, LIPE, LIPF, LIPG, LPL, MGLL, MOGAT1, MOGAT2, MOGAT3,
MTTP, P4HB, PLB1, PNLIP, PNLIPRP1, PNLIPRP2, PNPLA3, PNPLA4, SLC27A1

Gene set: TG(20:0/22:5(7Z,10Z,13Z,16Z,19Z)/20:4(8Z,11Z,14Z,17Z))
Link: http://www.hmdb.ca/metabolites/HMDB46200
